Organism: Escherichia coli K-12
Source: Gene Ontology annotations
Aspect: biological process
Evidence codes: IDA direct assay; IMP mutant phenotype

Genes annotated directly (4):
- appA (periplasmic phosphoanhydride phosphatase/multiple inositol-polyphosphate phosphatase): acts upstream of or within, IMP PMID:1429631; IDA PMID:6282821
- bacA (undecaprenyl pyrophosphate phosphatase): acts upstream of or within, IDA PMID:24855653
- gph (phosphoglycolate phosphatase): acts upstream of or within, IDA PMID:13129953
- phoA (alkaline phosphatase): acts upstream of or within, IDA PMID:13826559

Further genes annotated to more specific terms (11):
torS, suhB, kdpD, glnL, aceK, narX, sixA, cheZ, pgpA, etp, cysQ

GO term: dephosphorylation
The process of removing one or more phosphoric (ester or anhydride) residues from a molecule.
Identifier: GO:0016311
Parent terms: is a phosphate-containing compound metabolic process
Child terms with annotated genes: protein dephosphorylation (8); phospholipid dephosphorylation (3)
